Organism: Saccharomyces cerevisiae S288C
Source: Saccharomyces Genome Database phenotype annotations

Genes whose perturbation gives this phenotype (2):
- YGL039W (carbonyl reductase (NADPH-dependent)): overexpression, classical genetics PMID:25656103
- YDR541C (carbonyl reductase (NADPH-dependent)): overexpression, classical genetics PMID:25656103

Phenotype: resistance to chemicals: increased (butanal)
Parent terms: is a resistance to chemicals: increased
